OR1G1 (Homo sapiens): relations recorded in curated interaction databases

OR1G1 interacts with OBP2A (HPRD) [PMID 12379593]; TRIM33 (BioGRID) [PMID 36261009].